# SEBOX (SEBOX homeobox)

Organism: Homo sapiens
Source: ChEA3 tissue library, urinary
Content: genes co-expressed with the factor in samples of this tissue

Co-expressed genes (300):
RP3-522J7.5, CLDN20, ZNF8-ERVK3-1, OR10AD1, RP11-288K12.1, CTD-2522E6.4, SLC2A3P4, AC002543.2, RP11-578F21.1, YRDCP2, RP11-63K6.1, ZMYND19P1, SRP72P2, RP11-160A9.3, THADA, RP11-1017G21.3, RPL23AP50, ACP4, RP11-631M21.7, RP11-474L11.5, NDUFB8P2, TYRO3P, SMG1, ZNF460, RP11-210N13.1,
RBM22P4, DCDC2B, PIGFP2, RPL23AP70, RP11-436M15.1, RP11-325L12.5, GNL3L, RP11-430C7.2, ZNF587B, RPL7L1P3, OR55B1P, DUTP2, RPS2P41, RP11-177N22.2, RPL21P121, RP1-315G1.1, BTBD18, OSTCP8, TAS2R13, ZNF451, MCM9, SMG1P3, STAG3L5P, ZNF207, TAS2R15P,
ZSCAN25, RP11-239C9.1, RPL26P35, POLR1A, GAPDHP42, RP4-620E11.4, GOLGA3, NRBF2P5, RP5-979D14.1, RPL7P49, AP004289.1, UBE2CP1, GEN1, CTC-421K24.1, MRPL57P8, RP5-916O11.3, SHMT1P1, RP11-473O4.1, BNIP3P42, RP11-1174L13.2, KRR1P1, RP3-355L5.3, PSMD10P1, SPDYE2, RP11-75A9.3,
PLCG2, RP11-316K19.3, RP11-477E3.2, TSSK4, NIP7P3, GS1-124K5.2, HMGB3P21, MGA, GPR151, OMG, SRMP2, RBM15, RP11-406H23.5, TAS2R43, MMS22L, ZFYVE26, DGKE, RP11-526K21.2, CENATAC, AC083875.2, RETREG3, RP11-114M5.1, CEP192, RP11-11M20.2, SLFNL1,
ZNF81, CTC-571O20.1, MAVS, RP11-416A17.1, TAS2R30, ATR, ZZEF1, RP11-532F6.2, POU5F1P4, TSEN2, RP11-278C7.2, GK5, RP11-395P16.1, TMEM161B, KRT18P62, DCLRE1C, TAS2R31, PROX2, DDX18P5, NPIPB4, NHLRC2, TOR1AIP2, RPL10AP1, RAD51B, LARP4B,
ANKRD61, RP11-295P9.2, NAA25, PTCD3, OR2D3, AC010240.2, SLC35G6, RP13-26D14.2, HACE1, TTF2, POLR2J3, NEK4, ARL17A, KANSL1, SMG1P4, FARP2, KCNRG, HERC2, RP11-665C16.1, UBE3D, PPARGC1B, DUTP7, RP13-672B3.5, MEMO1P4, AFG2A,
FAM186B, RP11-451H23.1, TAS2R63P, ZBTB40, PRH2, SMG1P1, CTD-2024I7.1, WASH5P, TUBB8P1, ZNF8, ANAPC5, CTD-2566J3.2, MPHOSPH9, RGPD5, SPATA31G1, ZNF587, RPS2P39, SHPRH, SEC13P1, POU5F1P5, RPS11P5, TATDN2P2, CEP295, CYCSP2, NUDT13,
RP11-491H9.4, RP11-8L18.3, NDUFA3P2, TAS2R19, RP11-613C6.4, ZNG1A, WDR55, DDX55, HSPA8P3, RP11-132G19.3, PRELID1P3, SLC30A7, MARK2P8, CTD-2060C23.1, RP4-800G7.3, ZNF283, ZNF557, ZNF37BP, MARCKSL1P1, PHACTR2P1, POLR3E, SENP5, ZNF543, POM121L7P, RP11-673D15.8,
NPAT, TAS2R64P, SPICE1, SLC35E2A, RP11-390P2.2, ALMS1, ZNF552, AP5S1, RP11-178C3.6, WDR74, GDAP2, LIMD1, UBR2, WDR27, RP5-1163L11.2, RP11-798G7.4, BIRC6, RP11-420K10.1, NSUN4, RP1-168P16.3, KHDC4, FBXO22, RP11-677M14.6, AVL9, MYSM1,
ATP8A2P2, NKPD1, RP11-504G3.4, MDM2, RPS20P31, ARL17B, B3GALNT2, LRRC34P2, ZNF121, MON2, HELLS, DOP1A, DBNL, BTBD10P2, PRDX2P3, NUP155, ZNF780A, CEP97, ZNF546, CHRNG, LRRC37A2, RP3-477O4.5, ANKMY1, AC138517.5, TGIF2P1,
ASCC3, CTA-331F8.1, S100PBP, FTLP8, FNTAP2, CRIPTOP5, UBAP1L, RELCH, TAS2R3, RP11-995C19.2, RP11-337A23.5, SLC60A2, SAR1B, ZNF621, RP11-90P5.1, VPS53, ZFP30, CTD-2381F24.1, RP3-408N23.4, SMYD4, ARIH1, NUFIP2, GPR22, AC108059.4, RIF1,
ABCB9, ZNF780B, ZNF224, ESCO1, TPRKBP2, RP11-349G13.3, EXOSC6, RP11-5N19.3, RPL27P12, RP11-49K24.5, TNPO1P1, FANCD2, ZNG1F, RP4-814D15.1, EPHA10, RP11-123N4.4, RP11-315D16.2, CTD-2062A1.2, ZNF17, PSMG4, DNHD1, EEF2K, USP15, FANCM, N4BP2L2
